GO term: protein homooligomerization
Species: Drosophila melanogaster
Database: Gene Ontology annotations
Description: The process of creating protein oligomers, compounds composed of a small number, usually between three and ten, of identical component monomers. Oligomers may be formed by the polymerization of a number of monomers or the depolymerization of a large protein polymer.
Identifier: GO:0051260
Synonyms: protein homooligomer assembly; protein homooligomer biosynthesis; protein homooligomer biosynthetic process; protein homooligomer formation
Parent terms: is a protein complex oligomerization
Child terms with annotated genes: protein homotetramerization (3)
Aspect: biological process
Evidence codes: IBA biological aspect of ancestor; IDA direct assay; IEA electronic annotation

Genes annotated directly (1):
- atl (atlastin): involved in, IDA PMID:19633650; IBA

Genes annotated directly: involved in, IEA (11):
- CG10465 (uncharacterized protein)
- CG14647 (uncharacterized protein)
- CG9467 (uncharacterized protein)
- inc (insomniac)
- Ktl (Kctd12-like)
- Sh (Shaker)
- Shab (Shaker cognate b)
- Shal (Shaker cognate l)
- Shaw (Shaker cognate w)
- Shawl (Shaw-like)
- twz (tiwaz)

Further genes annotated to more specific terms (3):
- Gnmt (Glycine N-methyltransferase)
- v (vermilion)
- Crtc (CREB-regulated transcription coactivator)
